# HPRT1

Organism: Homo sapiens
Source: Harmonizome dataset Pathway Commons Protein-Protein Interactions
Set type: interacting protein
Association: protein-protein associations from low-throughput or high-throughput protein-protein interaction data
Measurement: association by data aggregation

hypoxanthine phosphoribosyltransferase 1. The protein encoded by this gene is a transferase, which catalyzes conversion of hypoxanthine to inosine monophosphate and guanine to guanosine monophosphate via transfer of the 5-phosphoribosyl group from 5-phosphoribosyl 1-pyrophosphate. This enzyme plays a central role in the generation of purine nucleotides through the purine salvage pathway. Mutations in this gene result in Lesch-Nyhan syndrome or gout.[provided by RefSeq, Jun 2009] (NCBI Entrez Gene Database, 3251)

Genes (589):
YWHAB, PRPF38B, RPLP2, RANBP6, U2AF2, PRMT1, RDX, GOT1, TMEM160, ATP5F1B, H2AZ2, MCM3, TRIM21, CALR, SSBP1, CAD, TFG, VIM, WDFY3, RPS14, TGM1, EEF1B2, CALML5, DSG1, TUBB1,
RPS13, KEAP1, SNRPB, C1QBP, SNRPD2, YTHDF2, TUBB, SEC23B, RPL7L1, APRT, H2BC21, SRSF5, PRKCI, EIF5A, LDHA, DDX27, GABARAPL2, RPL4, PGAM2, PRMT5, HNRNPR, HSDL2, CNN3, RTCB, PDIA6,
HNRNPDL, PRKAG1, PSME3, HACD3, PSMA6, YBX3, NKRF, CKB, CAPZB, KRT5, FAU, SF3B3, NBR1, HNRNPA2B1, DDX24, NIF3L1, KRT16, PIP, ATP1A2, RPL30, PDIA3, MDH2, SNRPC, TUFM, H4C6,
CLTCL1, RPS16, PSMB2, RPS8, PTGES3, NIPSNAP1, H1-2, RPTN, H2BC13, KCNH2, HSPA4, TEFM, RPS10, HADHA, RPL15, CLIC1, PLEC, RPL8, ANXA7, RBM28, PLS3, XRN2, DSP, PRPH, HSP90AB1,
KRT17, LYAR, HSP90B1, YWHAE, HSP90AA2P, RPS5, EEF2, HSPD1, RPS18, AGO2, PTBP1, ANXA6, PRTFDC1, DHX57, RPF2, TSR1, EPPK1, PUF60, PRKCZ, MATR3, PPP1CC, RPS2, LETM2, RPS25, CARM1,
KRT6B, H1-0, PSAT1, RPL23, SAMHD1, BCAS2, TENM3, SRP14, HAT1, GAPDH, ATG3, RPL37A, U2SURP, AHCY, FNIP1, NTAQ1, HSD17B10, DCD, RPL23A, COXFA4, CTSD, SERPINB13, KRT76, RPL31, IPO5,
HNRNPA1, RPL26L1, GYS1, HNRNPUL1, SEC23A, SFPQ, NME1, SEC24C, KRT75, PPA1, SSR4, PFN1, AHNAK, RPL10, MSH6, RPL12, GAR1, PRDX4, PKM, EWSR1, NIP7, ATP5MG, SYNCRIP, IGHM, ARG1,
RPL6, UNC80, SNRNP70, SRRM2, ACTBL2, DSC2, FAM91A1, ANXA1, HNRNPH3, GRWD1, CIRBP, GABARAPL1, PRDX3, POF1B, MCC, GYG1, EEF1A1, TMED10, MYH9, DHX15, NUCLEOLIN, SERPINB4, FLCN, HSD17B4, HSPH1,
RPS9, KRT10, GPC6, GLA, TIAL1, YWHAQ, KRT4, RPL3, RPL13, EEF1G, MYBBP1A, NUP88, RBBP6, NUP210, CCT8, THOC6, FLNB, PFN2, RPS7, PAICS, HNRNPH1, TUBB4B, RPS23, POLR1A, KRT6A,
PHGDH, HSPA1L, C18orf32, GART, PLOD3, PRDX2, CCT2, TRA2A, HNRNPC, SPTBN1, HSPA7, HNRNPF, MOV10, CTPS1, PPID, EIF4A1, NCOA7, PSMB1, BRIX1, SNRPD3, SRSF3, ZC3HAV1L, TUBA1C, TPI1, GMPPA,
DDX1, ARF1, HNRNPA3, ACTB, CAT, UBA52, NAP1L1, NUDT16L1, RAB7A, SNRPA, EPB41, EZR, RAB15, TIMM50, SRSF1, YBX1, PLRG1, PSMB5, ACADM, HSP90AA1, EPDR1, RBM39, PSMC4, TNRC6B, ATG4B,
PCBP1, RPL5, PRDX6, DLAT, EXOSC4, RUVBL2, SERPINB3, RPL13A, PKP1, CYP2C8, CTSA, CRKL, RBMXL2, SPTAN1, NSMAF, DHX30, WBP2, LGALS7B, TAGLN2, SUPT16H, RPS4X, IGHG2, LSM2, TCP1, NXF1,
POFUT2, RPL36, PRH2, RCBTB1, SLC25A6, ALDOC, RBBP4, PRKDC, RFC5, KRT6C, FLG2, ANXA2, BAG4, VTN, CUL3, RCN2, KYAT3, GABARAP, PGK1, KARS1, CHD4, RRP1, NACA, RCC2, KRT2,
PPP2R1A, CCT4, MYL6, SRSF10, SLK, XRCC6, NEDD4, PPIA, RBM14, EXOSC10, TUBA4A, F7, HSPA8, WDR77, FTSJ3, CPSF1, PRDX1, NME2, S100A8, HNRNPA0, PWP1, EIF6, MTREX, FAT3, CUL5,
TSR2, RRS1, RAB1A, MPP2, FASN, DNAJB1, PRPF39, SDHB, KHSRP, CYP4Z2P, GNL3, SRSF7, KRT14, IKBKE, DDB1, MCM5, RPL14, ATP5F1A, MTHFD1, HP1BP3, NIPSNAP2, RPS17, TNFRSF14, IGKV1-5, EIF5A2,
MIF, EEF1A2, HNRNPL, PABPC4, ALDH3A2, FBL, EXOSC1, IMPDH2, LLGL1, GRSF1, RAB3GAP2, ATG5, RPL19, SEC24B, NUDT21, TAF15, RAB39A, APOBEC3B, SMARCB1, ATP5F1C, AGL, HNRNPM, TOP1, PSMC3, PRRC2C,
TEX10, RPL24, RPL10A, KBTBD6, ECH1, NUP214, KRT71, PCBP2, HSPA6, ELAVL1, SNRNP200, RPL27, WDR11, RPLP1, HUS1, VDAC2, TBC1D2B, ACTN1, RPS24, KRT13, CLTC, RPS20, JUP, ZC3H4, HNRNPAB,
KRT77, DLD, RAB33B, S100A16, LMNA, DDOST, FTSJ1, DHX9, KRT82, PRKAB1, NEDD8, ALYREF, H1-10, CSTB, DUT, TXN, LARP1, DNAJA1, ACTA2, LGMN, TIA1, IGF2BP1, RPL10L, TBC1D15, PRPF19,
DDX17, PPP2CA, SERPINB2, SRRT, C8orf33, EXOSC2, CCT3, GSTP1, ACOX1, SNRPD1, SERBP1, SLC25A5, HSPA1B, IARS1, SNRPE, RPS19, MTAP, DGAT2L7P, ACACA, BCKDHA, RPL18, WDR45B, RPL22, SEC24A, PABPN1,
RPL7A, PCBD1, H2AC4, CDK4, SDHA, DNAJC10, NOP2, FLNA, GTF2I, DOK1, EFTUD2, DKC1, SNRPG, RPN1, RBM34, IGF2BP3, G3BP1, SNCA, NUDT1, DAZAP1, SQSTM1, ALDH9A1, PDHB, KRT24, ALB,
YTHDC2, PABPC1, HNRNPD, COA6, SSB, STBD1, GPC4, ENO2, S100A11, AMPD1, YAE1, DDX5, FANCA, EXOSC9, RSL1D1, KRT3, DDX21, U2AF1, SLC25A3, GSN, AIFM1, POLR2A, AGO1, RPLP0, ANXA4,
KRT1, CDC5L, PRKAA1, HNRNPK, ENO1, CANX, TF, PLOD1, RPS15A, ILF2, VHL, HSPE1, YWHAZ, HSPA9, HSPA5, PHB1, SFN, RPL11, XRCC5, HNRNPU, DDX3X, RNMT, CPSF6, CFL1, KRT9,
BUB3, UBC, TRAP1, RPS6, DNAAF4, CBR3, EIF1B, HLA-B, GFAP, ATG7, RPS3, ALDH2, PRPF6, ILF3, RPL21, SF3B1, NPM1, FUS, DAP3, CBS, RPL28, HNRNPH2, PDXK, ANK2, ATP5PO,
LGALS3BP, TUBB2A, NEK9, S100A9, HADHB, ZNF510, PPP2R2B, RPL18A, QPCT, RO60, TRAF6, HSPB1, SUMO1, IGF2BP2

Link: http://www.ncbi.nlm.nih.gov/gene/3251
